# Cellulosome

Organism: Homo sapiens
Source: Enrichr library Jensen COMPARTMENTS
Set type: proteins located in a subcellular compartment
Resource: http://compartments.jensenlab.org/

Genes (55):
- ACADS (acyl-CoA dehydrogenase short chain)
- ADSL (adenylosuccinate lyase)
- ALMS1 (ALMS1 centrosome and basal body associated protein)
- APOBEC3C (apolipoprotein B mRNA editing enzyme catalytic subunit 3C)
- ASZ1 (ankyrin repeat, SAM and basic leucine zipper domain containing 1)
- BDH1 (3-hydroxybutyrate dehydrogenase 1)
- BRD3 (bromodomain containing 3)
- CCDC22 (CCC complex scaffolding subunit CCDC22)
- CDR1 (cerebellar degeneration related 1)
- CDR2 (cerebellar degeneration related protein 2)
- CDSN (corneodesmosin)
- CEBPD (CCAAT enhancer binding protein delta)
- CES1 (carboxylesterase 1)
- CHD7 (chromodomain helicase DNA binding protein 7)
- CHIA (chitinase acidic)
- CIPC (CLOCK interacting pacemaker)
- CNTN5 (contactin 5)
- CRNN (cornulin)
- CTTNBP2 (cortactin binding protein 2)
- DR1 (down-regulator of transcription 1)
- EGR3 (early growth response 3)
- EXOG (exo/endonuclease G)
- FLG (filaggrin)
- GALP (galanin like peptide)
- GH2 (growth hormone 2)
- GLYR1 (glyoxylate reductase 1 homolog)
- HEXB (hexosaminidase subunit beta)
- HPR (haptoglobin-related protein)
- IFNA2 (interferon alpha 2)
- KIF11 (kinesin family member 11)
- LEMD3 (LEM domain containing 3)
- LRBA (LPS responsive beige-like anchor protein)
- MAN2B1 (mannosidase alpha class 2B member 1)
- MAN2C1 (mannosidase alpha class 2C member 1)
- MANBA (mannosidase beta)
- MAP2K3 (mitogen-activated protein kinase kinase 3)
- MAPK10 (mitogen-activated protein kinase 10)
- MED28 (mediator complex subunit 28)
- MRPL58 (mitochondrial ribosomal protein L58)
- NLRC4 (NLR family CARD domain containing 4)
- PGK1 (phosphoglycerate kinase 1)
- PMVK (phosphomevalonate kinase)
- POLG (DNA polymerase gamma, catalytic subunit)
- PPAN (peter pan homolog)
- RASA4 (RAS p21 protein activator 4)
- S100A8 (S100 calcium binding protein A8)
- SAA1 (serum amyloid A1)
- SCAF4 (SR-related CTD associated factor 4)
- SCGB1D4 (secretoglobin family 1D member 4)
- SRPX2 (sushi repeat containing protein X-linked 2)
- TAF9 (TATA-box binding protein associated factor 9)
- TCHH (trichohyalin)
- TFPI (tissue factor pathway inhibitor)
- TPI1 (triosephosphate isomerase 1)
- VPS13B (vacuolar protein sorting 13 homolog B)
